Organism: Drosophila melanogaster
Source: Alliance of Genome Resources disease annotations
Evidence codes: IEA electronic annotation

Associated genes (1):
- pnr (pannier): implicated via orthology, IEA based on GATA4 (Hsa), Gata4 (Mmu)

Disease: atrial heart septal defect 2
An atrial heart septal defect type 2 that has material basis in heterozygous mutation in the GATA4 gene on chromosome 8p23.
Identifier: DOID:0110107
Synonyms: ASD2; Atrial Septal Defect 2
Parent terms: is a autosomal dominant disease; is a atrial heart septal defect
